# PMC3526356-supp Jem.20121387 JEM 20121387 sm.pdf-44-RUNX2 RUNX2

Organism: Homo sapiens
Source: Enrichr library Rummagene transcription factors
Set type: gene sets mined from supplementary tables of open-access papers
Resource: https://rummagene.com/

Genes (48):
SCN2A, S100B, SAMD5, SFXN2, SATB2, SEC61A2, SCG2, SALL1, SENP6, SKI, SHC4, SEPTIN11, SCN1A, SCN7A, SEC63, SH3RF2, SACM1L, SGIP1, SECISBP2, RXRA, S100PBP, SH2D4B, SAP30L, SERPINA10, SGCZ,
SIRT1, SETD7, SF3B1, SAMHD1, SEC22A, SERAC1, SBF2, SEMA6D, SEMA3A, C8orf44-SGK3, SDCBP, SGK3, SERINC1, SH3D19, SEPHS1, SAMD12, SEC14L5, SH3TC2, SH3GL2, SERPINA5, SCAMP1, S1PR1, SATB1

Study: PMC3526356
